# protein import into peroxisome matrix, translocation

Organism: Bos taurus
Source: Gene Ontology annotations
Aspect: biological process
Evidence codes: IBA biological aspect of ancestor; IEA electronic annotation; ISS sequence or structural similarity

The process in which proteins are moved across the peroxisomal membrane into the matrix. It is likely that the peroxisome targeting sequence receptor remains associated with cargo proteins during translocation.

Genes annotated directly (2):
- A0AAF6YN83: involved in, IEA
- PEX5 (peroxisomal biogenesis factor 5): involved in, ISS; IBA

Identifier: GO:0016561
Synonyms: peroxisome matrix protein import, translocation; protein translocation during peroxisome matrix protein import; protein translocation during protein import into peroxisome matrix; protein translocation during protein transport into peroxisome matrix; protein transport into peroxisome matrix, translocation
Parent terms: is a intracellular protein transmembrane transport; part of protein import into peroxisome matrix
